Transcription factor: ZNF394 (zinc finger protein 394)
Species: Homo sapiens
Database: ChEA3 tissue library, hematopoietic
Content: genes co-expressed with the factor in samples of this tissue

Co-expressed genes (300):
H2AC3P, SNRPCP1, RP11-359P14.3, SOD2P1, IGHVIII-5-2, KRTAP10-5, OR52E3P, RP11-468N14.12, RP11-140C18.2, RP11-882I15.1, SNRPGP6, RP11-175M2.1, AC018634.9, NUP210P1, RP11-296I10.5, OR6C74, VN1R9P, H2AB2, PGR, MTCO1P21, MTCO1P45, NOS2P1, CDY22P, RP4-799G3.2, AADAC,
KRT223P, BTG3P1, IFNA1, RP11-56P9.6, CYP8B1, PSMA2P1, ARPC3P2, RP11-366M4.8, CYCSP4, JCHAINP1, RP11-56P9.5, RP11-31K23.1, TCP1P1, NUTF2P2, ME2P1, DDX43P2, ECM1P1, NTAN1P3, CBY2, USH1G, RIT2, RP11-679I18.4, CH17-248H7.2, RP11-453N3.1, RP5-1121H13.1,
NCMAP, KRT18P18, CARD14, CCER1, RP11-153M7.3, GXYLT1P4, THOC1, SLC2A2, OR4A2P, GS1-115M3.4, TRAV21, RP3-454G6.2, CTD-2616J11.15, ATP6V0E1P4, TRAJ44, TPD52L2, CELA1, MTCO2P7, DUXAP5, AC104057.1, OR4E2, OR9G3P, KB-1247B1.1, C10orf53, COX6CP15,
GTF2IP14, RPL7P45, C8A, PNLIPRP2, SETP22, MTCO1P8, RAD51AP2, CST9L, SLC9C2, RP11-894J14.5, RP11-129H15.1, PROS2P, SGO1P1, RP11-754I20.3, TTC39A, RRN3P2, ABCC12, GTF2IP5, HCG22, AC007618.3, RP11-613E4.5, SVEP1, ATP1B1P1, OR11I1P, RGS2,
LIMD1, TEX26, RP11-288G3.4, TRIM51JP, CCDC92B, RP11-388K12.3, PLAC8, DRD1, VDAC3P1, LGALS3BP, HMGB3P6, BEST3, TMEM128, AKAIN1, RP11-262H14.5, TMEM213, ODF1, ANKRD36C, QNG1, SHROOM2, RP11-744H18.1, RP11-436M15.1, GCNT4, ACAP2, RP11-24C14.1,
AC006335.11, ABT1, RP11-529A4.4, NF1P1, LYARP1, TTC36, ANAPC5, RP11-435F17.3, RP11-680H20.1, RGS7BP, TAF12, OR8U3, ELOBP2, LPAL2, SOX5, GPR33, ATP6V1B1, RP11-355K23B.1, GRK4, HMGB3P2, RPL26P34, ATP5MGP2, TUBBP9, RP11-179G8.1, SLFN12,
RPL37P6, KLHDC4, SPACA9, GK5, RP11-56P9.10, ZP3, TMEM260, RP11-955H22.4, RP11-617O8.1, SPACA6, RP11-109L13.1, EPC1, STARD10, SF3A3P1, TMEM145, PTMAP6, ZNF705G, IFNA13, FAM156A, CTC-398G3.6, AP000619.6, TMEM169, IFT38, RP11-1149M3.2, ASCC3,
NSMCE4A, RP11-45D17.1, SLC25A3P2, PTPRJ, PHF21A, AC007279.2, RP11-342F17.1, HSPD1P18, IRF9, ING3, RFT1, PPP1R15A, CGNL1, CSF2RBP1, CDH17, RP11-717K11.2, NECTIN4-AS1, MLANA, GALNTL5, AC104131.1, RP11-751L19.1, HMGN1P19, RP11-206F17.2, DUSP5, FGB,
PCDH19, RTL10, RBMX2P1, DPH7, MRI1, AZU1P1, RP11-777B9.4, DNASE1L1, HMGN2P38, HLA-L, TTC34, DUSP8, HLX, ZNHIT3, TAFA3, CTD-2014N11.1, RP11-167P23.4, RBFOX1, RPL7AP23, PLCZ1, AC004980.7, RALYL, CDC27P3, ZBTB43, DUX4L18,
PLPP7, NLGN3, PGM5P2, SLC35A3, SNAPC5, ANO2, DLEC1P1, ANKRD6, C16orf82, ERMN, SLC25A5P2, LHX9, RPL7AP69, CSRNP1, NSMAF, CDC50CP, APOBEC3H, PIK3R4, MARCHF9, SIM2, RP11-107F6.4, HSPA8P16, CCDC6, CNTN6, PCED1B,
TECRL, TCAF1P1, BICRAL, HMGN2P32, UNC93A, TPTE2P2, RP11-305O4.2, RPS6P12, CYLD, STRC, RP5-994D16.11, ABCC10, DIP2A, ASCC1, YPEL5, RPL3P13, RP11-219G10.1, OLIG2, NRIP3, PRH1, SUPV3L1, HSPA8P5, LRFN3, DUSP8P5, CYTIP,
ABCA4, RP11-437B10.1, BCL7C, PAXBP1P1, CHRFAM7A, TEX13C, HSFX2, PMEL, CRYGS, SPRN, TBC1D23, RPL7P27, AC112198.1, SUCO, BLZF2P, KLHL15, MTND4LP2, IQSEC1, NF2, GPD1, SLC5A10, COA8, HEATR6, ACTBP12, MED19
